SYT4 (Homo sapiens): relations recorded in curated interaction databases

SYT4 interacts with BRWD1 (IntAct) [PMID 35914814]; HNRNPC (IntAct/BioGRID) [PMID 30021884]; NBR1 (IntAct/BioGRID) [PMID 25416956, 32296183]; NDUFA12 (IntAct/BioGRID) [PMID 32296183]; NRXN1 (HPRD) [PMID 8901523]; NTRK1 (BioGRID) [PMID 25921289]; SGTA (IntAct/BioGRID/HPRD) [PMID 16189514, 25416956, 32296183]; SGTB (IntAct/BioGRID) [PMID 32296183]; STX1A (HPRD) [PMID 10397765]; STX2 (HPRD) [PMID 10397765]; STX3 (HPRD) [PMID 10397765]; STX4 (HPRD) [PMID 10397765]; SYNCRIP (BioGRID/HPRD) [PMID 10734137]; SYT1 (HPRD) [PMID 10397765]; TFAP2B (HPRD) [PMID 7993622].